Organism: Rattus norvegicus
Source: Rat Genome Database disease ontology annotations
Evidence codes: ISO sequence orthology

Genes annotated directly (3):
- Mlh1 (mutL homolog 1): ISO from OMIM; ISO from ClinVar PMID:08808596; ISO from CTD PMID:25077178; 1 more
- Msh2 (mutS homolog 2): ISO from ClinVar PMID:25741868
- Epm2aip1 (EPM2A interacting protein 1): ISO from ClinVar PMID:28492532

Further genes annotated to more specific terms (1):
- Fhit (fragile histidine triad diadenosine triphosphatase)

Disease: hereditary nonpolyposis colorectal cancer type 2
A Lynch syndrome that has material basis in heterozygous mutation in the MLH1 gene on chromosome 3p22.2.
Identifier: DOID:0070274
Synonyms: COCA2; familial nonpolyposis colon cancer type 2; FCC2; HNPCC2
Parent terms: is a Lynch syndrome
Child terms with annotated genes: Muir-Torre syndrome (3)
